Disease: Congenital spondylolisthesis
Species: Homo sapiens
Database: DisGeNET, all sources
UMLS: C0038017
Class: Congenital Abnormality

Score below 0.1, mostly text-mined (17):
- AMH (anti-Mullerian hormone)
- PLF (Pulmonary function)
- BMP2 (bone morphogenetic protein 2)
- DCT (dopachrome tautomerase)
- FTH1 (ferritin heavy chain 1)
- LIF (LIF interleukin 6 family cytokine)
- RANBP2 (RAN binding protein 2)
- ROM1 (retinal outer segment membrane protein 1)
- SMS (spermine synthase)
- TRP-AGG2-6 (tRNA-Pro (anticodon AGG) 2-6)
- TRP-TGG3-1 (tRNA-Pro (anticodon TGG) 3-1)
- TRPC3 (transient receptor potential cation channel subfamily C member 3)
- GDF5 (growth differentiation factor 5)
- PLA2G15 (phospholipase A2 group XV)
- ACSS2 (acyl-CoA synthetase short chain family member 2)
- ACCS (1-aminocyclopropane-1-carboxylate synthase homolog (inactive))
- RSS
